# NUP50

Organism: Homo sapiens
Source: miEAA, NPInter mature

microRNAs (45):
- hsa-miR-1236-3p
- hsa-miR-2116-3p
- hsa-miR-577
- hsa-miR-449c-3p
- hsa-miR-548c-3p
- hsa-miR-23b-3p
- hsa-miR-4277
- hsa-miR-34b-3p
- hsa-miR-4262
- hsa-miR-130a-3p
- hsa-miR-618
- hsa-miR-1179
- hsa-miR-4276
- hsa-miR-615-3p
- hsa-miR-182-3p
- hsa-miR-107
- hsa-miR-3155a
- hsa-miR-181c-3p
- hsa-miR-877-3p
- hsa-miR-607
- hsa-miR-129-2-3p
- hsa-miR-515-3p
- hsa-miR-181b-5p
- hsa-miR-520g-3p
- hsa-miR-520h
- hsa-miR-510-5p
- hsa-miR-1271-5p
- hsa-miR-181a-3p
- hsa-miR-1910-5p
- hsa-miR-33b-3p
- hsa-miR-181d-5p
- hsa-miR-484
- hsa-miR-1301-3p
- hsa-miR-944
- hsa-miR-141-3p
- hsa-miR-3163
- hsa-miR-2052
- hsa-miR-216b-5p
- hsa-miR-103a-2-5p
- hsa-miR-33a-3p
- hsa-miR-23a-3p
- hsa-miR-383-5p
- hsa-miR-96-3p
- hsa-miR-2115-3p
- hsa-miR-16-1-3p
